# familial adenomatous polyposis 1

Organism: Danio rerio
Source: Alliance of Genome Resources disease annotations
Evidence codes: IEA electronic annotation

A familial adenomatous polyposis that is characterized by predisposition to cancer and that has material basis in heterozygous mutation in the APC gene on chromosome 5q22. Affected individuals usually develop hundreds to thousands of adenomatous polyps of the colon and rectum, a small proportion of which will progress to colorectal carcinoma if not surgically treated.

Associated genes (2):
- apc (APC regulator of WNT signaling pathway): implicated via orthology, IEA based on APC (Hsa)
- apc2 (APC regulator of WNT signaling pathway 2): implicated via orthology, IEA based on Apc (Dme), Apc2 (Dme)

Identifier: DOID:0080409
Synonyms: adenocarcinoma in adenomatous polyposis coli; FAP1
Parent terms: is a familial adenomatous polyposis; is a autosomal dominant disease
